Organism: Rattus norvegicus
Source: Rat Genome Database disease ontology annotations
Evidence codes: ISO sequence orthology

Genes annotated directly (1):
- Dot1l (DOT1 like histone lysine methyltransferase): ISO from OMIM; ISO from ClinVar PMID:25741868

Disease: Nil-Deshwar neurodevelopmental syndrome
A syndrome characterized by a range of congenital anomalies and central nervous system dysfunction, including global developmental delay, feeding difficulties, hypotonia, and impaired intellectual development that has material basis in heterozygous mutation in the DOT1L gene on chromosome 19p13.
Identifier: DOID:0070652
Parent terms: is a autosomal dominant disease; is a syndrome; is a Neurodevelopmental Disorders
